# transitions

Organism: Homo sapiens
Source: Harmonizome dataset GeneRIF Biological Term Annotations
Set type: biological term
Association: gene-biological term associations from literature-supported statements describing functions of genes
Measurement: association by literature curation

Genes (87):
- KLB (klotho beta)
- FGFR1 (fibroblast growth factor receptor 1)
- SNAI2 (snail family transcriptional repressor 2)
- ESRP1 (epithelial splicing regulatory protein 1)
- TGFB1 (transforming growth factor beta 1)
- GCK (glucokinase)
- ABCB1 (ATP binding cassette subfamily B member 1)
- POU5F1 (POU class 5 homeobox 1)
- AHSA1 (activator of HSP90 ATPase activity 1)
- TRPM2 (transient receptor potential cation channel subfamily M member 2)
- APP (amyloid beta precursor protein)
- CFTR (CF transmembrane conductance regulator)
- SLU7 (spliceosome associated SLU7)
- MSX2 (msh homeobox 2)
- FZD7 (frizzled class receptor 7)
- ETV1 (ETS variant transcription factor 1)
- VCAN (versican)
- LOXL3 (lysyl oxidase like 3)
- TLE1 (TLE family member 1, transcriptional corepressor)
- RNASE3 (ribonuclease A family member 3)
- BDKRB2 (bradykinin receptor B2)
- B2M (beta-2-microglobulin)
- MECP2 (methyl-CpG binding protein 2)
- TOP2A (DNA topoisomerase II alpha)
- FGG (fibrinogen gamma chain)
- SNAI1 (snail family transcriptional repressor 1)
- POLG (DNA polymerase gamma, catalytic subunit)
- HPRT1 (hypoxanthine phosphoribosyltransferase 1)
- HBB (hemoglobin subunit beta)
- TEAD1 (TEA domain transcription factor 1)
- FGF21 (fibroblast growth factor 21)
- APEX1 (apurinic/apyrimidinic endodeoxyribonuclease 1)
- WT1 (WT1 transcription factor)
- VIM (vimentin)
- MYO7A (myosin VIIA)
- CLU (clusterin)
- ABCC8 (ATP binding cassette subfamily C member 8)
- SLC4A1 (solute carrier family 4 member 1 (Diego blood group))
- FKBP1A (FKBP prolyl isomerase 1A)
- ITGB3 (integrin subunit beta 3)
- CDH1 (cadherin 1)
- RBFOX2 (RNA binding fox-1 homolog 2)
- ERBB3 (erb-b2 receptor tyrosine kinase 3)
- KRAS (KRas proto-oncogene, GTPase)
- MIR34A (microRNA 34a)
- HCN2 (hyperpolarization activated cyclic nucleotide gated potassium and sodium channel 2)
- TP53 (tumor protein p53)
- SNCA (synuclein alpha)
- TSN (translin)
- PRNP (prion protein (Kanno blood group))
- IL1RN (interleukin 1 receptor antagonist)
- HSP90AA1 (heat shock protein 90 alpha family class A member 1)
- HCN4 (hyperpolarization activated cyclic nucleotide gated potassium channel 4)
- PTK7 (protein tyrosine kinase 7 (inactive))
- LOXL2 (lysyl oxidase like 2)
- TFF1 (trefoil factor 1)
- GLP1R (glucagon like peptide 1 receptor)
- IL6 (interleukin 6)
- SERPINE1 (serpin family E member 1)
- ATXN3 (ataxin 3)
- ATP1A1 (ATPase Na+/K+ transporting subunit alpha 1)
- SLC6A3 (solute carrier family 6 member 3)
- GCG (glucagon)
- BRCA2 (BRCA2 DNA repair associated)
- IL2 (interleukin 2)
- APC (APC regulator of Wnt signaling pathway)
- KIF11 (kinesin family member 11)
- MTA3 (metastasis associated 1 family member 3)
- FKBP4 (FKBP prolyl isomerase 4)
- PYCARD (PYD and CARD domain containing)
- ITGA2B (integrin subunit alpha 2b)
- CDK5 (cyclin dependent kinase 5)
- FKBP5 (FKBP prolyl isomerase 5)
- SNCB (synuclein beta)
- APOBEC3B (apolipoprotein B mRNA editing enzyme catalytic subunit 3B)
- ESRP2 (epithelial splicing regulatory protein 2)
- F2 (coagulation factor II, thrombin)
- RHOC (ras homolog family member C)
- PRDX2 (peroxiredoxin 2)
- KCNE1 (potassium voltage-gated channel subfamily E regulatory subunit 1)
- KCNQ1 (potassium voltage-gated channel subfamily Q member 1)
- SCRIB (scribble planar cell polarity protein)
- SELE (selectin E)
- CD4 (CD4 molecule)
- SEPTIN4 (septin 4)
- HMGA2 (high mobility group AT-hook 2)
- TCF3 (transcription factor 3)
